Organism: Xenopus laevis
Source: Gene Ontology annotations
Aspect: biological process
Evidence codes: IEA electronic annotation

Genes annotated directly (2):
- slc25a29.L (solute carrier family 25 (mitochondrial carnitine/acylcarnitine carrier), member 29 L homeolog): acts upstream of or within, IEA
- slc25a29.S (solute carrier family 25 (mitochondrial carnitine/acylcarnitine carrier), member 29 S homeolog): acts upstream of or within, IEA

GO term: mitochondrial L-ornithine transmembrane transport
The process in which L-ornithine is transported across a mitochondrial membrane, into or out of the mitochondrion.
Identifier: GO:1990575
Parent terms: is a L-ornithine transmembrane transport; is a mitochondrial transmembrane transport
